Rho GTPase activating proteins (ARHGAP)
Homo sapiens, HGNC gene groups

Rho GTPase activating proteins (RhoGAPs or ARHGAPs) bind to and stimulate the GTPase activity of Rho family small GTPases.

Identifier: HGNC group 721
Child terms with annotated genes: AH/BAR family Rho GTPase activating proteins (14)

Members (36):
ARHGAP27, ARHGAP33, TAGAP, ARHGAP9, ARHGAP5, CHN1, ARHGAP24, ARHGAP40, ARHGAP6, CHN2, ARHGAP11A, ARHGAP36, ARHGAP20, ARHGAP35, ARHGAP21, ARHGAP11B, ARHGAP12, FAM13A, STARD8, ARHGAP39, ARHGAP19, ARHGAP25, ARHGAP31, ARHGAP32, DLC1,
ARHGAP22, STARD13, FAM13B, ARHGAP15, ARHGAP1, ARHGAP8, ARHGAP28, ARHGAP18, ARHGAP30, ARHGAP16P, ARHGAP23

Further genes annotated to more specific terms (14):
- ARHGAP10 (Rho GTPase activating protein 10)
- ARHGAP17 (Rho GTPase activating protein 17)
- ARHGAP26 (Rho GTPase activating protein 26)
- ARHGAP29 (Rho GTPase activating protein 29)
- ARHGAP4 (Rho GTPase activating protein 4)
- ARHGAP42 (Rho GTPase activating protein 42)
- ARHGAP44 (Rho GTPase activating protein 44)
- ARHGAP45 (Rho GTPase activating protein 45)
- GMIP (GEM interacting protein)
- OPHN1 (oligophrenin 1)
- SH3BP1 (SH3 domain binding protein 1)
- SRGAP1 (SLIT-ROBO Rho GTPase activating protein 1)
- SRGAP2 (SLIT-ROBO Rho GTPase activating protein 2)
- SRGAP3 (SLIT-ROBO Rho GTPase activating protein 3)
